# sequence-specific DNA binding

Organism: Schizosaccharomyces pombe
Source: Gene Ontology annotations
Aspect: molecular function
Evidence codes: IBA biological aspect of ancestor; IDA direct assay; IEA electronic annotation; ISO sequence orthology; NAS non-traceable author statement

Binding to DNA of a specific nucleotide composition, e.g. GC-rich DNA binding, or with a specific sequence motif or type of DNA e.g. promotor binding or rDNA binding.

Genes annotated directly (10):
- cbf11 (DNA-binding transcription factor, CBF1/Su(H)/LAG-1 family Cbf11): enables, IDA PMID:19101542; IDA PMID:26366556
- cbp1 (ARS-binding protein Cbp1): enables, IDA PMID:8552670
- eta2 (RNA polymerase I termination factor, Myb family Eta2): enables, ISO (part of termination of RNA polymerase I transcription)
- fhl1 (DNA-binding forkhead transcription factor for ribosomal proteins Fhl1): enables, IEA; IBA
- loz1 (zf-C2H2 type transcription factor): enables, IDA (happens during cellular response to zinc ion) PMID:31515876; IDA PMID:39865413
- pcr1 (DNA-binding transcription factor Pcr1): enables, IDA PMID:7958849; IDA PMID:8552099
- php2 (CCAAT-binding factor complex subunit Php2): enables, IDA PMID:16963626
- reb1 (RNA polymerase I transcription termination factor/ RNA polymerase II transcription factor Reb1): enables, IDA PMID:9016645
- sap1 (switch-activating protein Sap1): enables, IDA PMID:1915277; IDA PMID:7651412; IDA PMID:8065904; IDA PMID:8114737
- teb1 (Myb family telomere binding protein): enables, IDA PMID:10572167; IDA PMID:27101289

Genes annotated directly: enables, IBA (12):
gti1, jmj1, ntu1, ntu2, prt1, SPOM_SPAC3C7.04, SPOM_SPBC1773.12, SPOM_SPBC1773.16C, SPOM_SPCC417.09C, thi1, toe3, toe4

Genes annotated directly: enables, IEA (15):
ams2, fep1, fil1, fkh2, gaf1, hsf1, lon1, mei4, php3, prr1, sep1, sfh1, tbf1, tfx1, tsn1

Complexes and other annotated entities (1):
- General transcription factor TFIIIB complex: enables, NAS PMID:12682361

Further genes annotated to more specific terms (130):
- abp2 (ARS-binding protein Abp2)
- ace2 (DNA-binding transcription factor Ace2)
- adn2 (transcription factor)
- adn3 (transcription factor Adn3)
- ani1 (FKBP-type peptidyl-prolyl cis-trans isomerase)
- ash2 (Set1C complex and Lid2 complex subunit Ash2-trithorax family)
- atf1 (Atf-CREB family transcription factor Atf1)
- atf21 (Atf-CREB family transcription factor Atf21)
- atf31 (DNA-binding transcription factor Atf31)
- bdp1 (transcription factor TFIIIB complex subunit Bdp1)
- brf1 (transcription factor TFIIIB subunit Brf1)
- bur6 (negative cofactor 2 complex subunit Bur6)
- cbf12 (DNA-binding transcription factor, CBF1/Su(H)/LAG-1 family Cbf12)
- cbh1 (CENP-B protein 1)
- cdc10 (DNA-binding transcription factor, MBF transcription factor complex subunit Cdc10)
- cdc18 (MCM loader)
- cdc23 (MCM-associated protein Mcm10)
- cdc45 (DNA replication pre-initiation complex subunit Cdc45)
- cha4 (transcription factor Cha4)
- cmb1 (cytosine-mismatch-binding protein 1)
- cnp1 (centromere-specific histone H3 CENP-A)
- cnp3 (centromere protein)
- cuf1 (Cu-sensing transcription factor Cuf1)
- cuf2 (Cu metalloregulatory transcription factor Cuf2)
- dbl8 (ATP-dependent RNA helicase Dbl8)
- deb1 (DNA-binding transcription factor Deb1/Rdp1)
- drc1 (DNA replication preinitiation complex assembly protein)
- ebs1 (EST1 family protein)
- esc1 (transcription factor Esc1)
- est1 (telomerase regulator Est1)
- grt1 (transcription factor Grt1)
- gsf1 (protein gsf1)
- hif2 (Set3 complex subunit Hif2)
- hsr1 (DNA-binding transcription factor Hsr1)
- iec1 (Ino80 complex subunit Iec1)
- klf1 (DNA-binding transcription factor, zf-fungal binuclear cluster type Klf1)
- lem2 (LEM domain nuclear inner membrane protein Heh1/Lem2)
- map1 (DNA-binding transcription factor, MADS-box Map1)
- mat1-Mc (M-specific transcription factor Mc)
- mat3-Mc (mating type M-specific HMG-box DNA-binding transcription factor Mc at silenced MAT3 locus)
- mbx1 (DNA-binding transcription factor, MADS-box Mbx1)
- mbx2 (MADS-box transcription factor)
- mca1 (transcription factor)
- mcm2 (MCM DNA helicase complex subunit Mcm2)
- mcm3 (MCM DNA helicase complex subunit Mcm3)
- mcm5 (MCM DNA helicase complex subunit Mcm5)
- moc3 (DNA-binding transcription factor Moc3)
- nrm1 (protein nrm1)
- orc1 (origin recognition complex subunit Orc1)
- orc2 (origin recognition complex subunit Orc2)
- orc3 (origin recognition complex subunit Orp3)
- orc4 (origin recognition complex subunit Orc4)
- orc5 (origin recognition complex subunit Orc5)
- orc6 (origin recognition complex subunit Orc6)
- pac1 (double-strand-specific ribonuclease Pac1)
- pap1 (DNA-binding transcription factor, oxidative stress-responsive Pap1/Caf3)
- pho7 (transcription factor Pho1)
- php5 (CCAAT-binding factor complex histone fold subunit Php5)
- phx1 (DNA-binding transcription factor, stationary phase-specific Phx1)
- pku70 (Ku domain protein Pku70)
- pku80 (Ku domain protein Pku80)
- pol1 (DNA-directed DNA polymerase alpha catalytic subunit POL1)
- pol5 (DNA-directed DNA polymerase Pol5)
- pot1 (shelterin complex subunit Pot1)
- prz1 (calcineurin-responsive transcription factor Prz1)
- rad50 (DNA repair protein Rad50)
- rap1 (telomere-binding protein Rap1)
- rep1 (MBF transcription factor activator Rep1)
- res1 (MBF transcription factor complex subunit Res1)
- res2 (MBF transcription factor complex subunit Res2)
- rpo41 (RNA polymerase Rpo41)
- rrn11 (RNA polymerase I transcription factor subunit Rrn11)
- rrn5 (RNA polymerase I upstream activation factor complex subunit Rrn5)
- rrn7 (RNA polymerase I general transcription initiation factor subunit Rrn7)
- rst2 (DNA-binding transcription factor, glucose starvation sensing, Rst2)
- rsv1 (DNA-binding transcription repressor Rsv1)
- rsv2 (DNA-binding transcription factor Rsv2)
- rtf1 (RNA polymerase I termination factor Rtf1)
- sak1 (DNA-binding transcription factor Sak1)
- scr1 (DNA-binding transcription repressor, glucose sensing, Scr1)
- sen1 (helicase Sen1)
- sfc1 (transcription factor TFIIIC subunit Sfc1)
- sfc6 (transcription factor TFIIIC subunit Sfc6)
- sfc7 (TFIIIC subunit Sfc7)
- sfp1 (transcription factor Sfp1)
- sol1 (SWI/SNF complex subunit Sol1)
- SPOM_SPAC11D3.11C (Zn(II)2Cys6 transcription factor domain-containing protein)
- SPOM_SPAC11D3.17 (DNA-binding transcription factor, zf-fungal binuclear cluster type)
- SPOM_SPAC1327.01C (transcription factor)
- SPOM_SPAC1F7.11C (transcription factor)
- SPOM_SPAC25B8.11 (transcription factor)
- SPOM_SPAC2H10.01 (transcription factor)
- SPOM_SPAC3F10.12C (transcription factor)
- SPOM_SPAC3H8.08C (transcription factor)
- SPOM_SPBC1348.12 (DNA-binding transcription factor)
- SPOM_SPBC16G5.17 (transcription factor)
- SPOM_SPBC530.11C (transcription factor)
- SPOM_SPBC56F2.05C (transcription factor)
- SPOM_SPCC18.03 (shuttle craft like transcriptional regulator)
- SPOM_SPCC320.03 (transcription factor)
- SPOM_SPCC757.04 (transcription factor)
- SPOM_SPCC777.02 (transcription factor)
- SPOM_SPCC965.10 (transcription factor)
- spp27 (RNA polymerase I upstream activation factor complex subunit Spp27)
- sre1 (transcription factor Sre1)
- sre2 (membrane-tethered transcription factor)
- ssb1 (DNA replication factor A subunit Ssb1)
- ssb2 (single-stranded DNA-binding protein Ssb2)
- ssn6 (transcriptional corepressor Ssn6)
- stb3 (DNA-binding transcription factor Stb3)
- ste11 (DNA-binding transcription factor Ste11)
- stn1 (telomere cap complex subunit Stn1)
- swi2 (DNA recombination mediator Swi2)
- taf12 (SAGA complex/transcription factor TFIID complex subunit A Taf12)
- taf2 (TATA-binding protein-associated factor Taf2)
- taf4 (transcription factor TFIID complex subunit Taf4)
- taz1 (telomere length regulator)
- tbp1 (TATA-binding protein)
- tel2 (TTT co-chaperone complex LRR repeat subunit Tel2)
- ten1 (telomere cap complex subunit Ten1)
- thi5 (DNA-binding transcription factor Thi5)
- toa1 (transcription factor TFIIA complex large subunit Toa1)
- toe1 (protein toe1)
- toe2 (protein toe2)
- tpz1 (telomere-protecting protein)
- trt1 (telomerase reverse transcriptase Trt1)
- whi5 (cell cycle transcriptional repressor Whi5)
- yox1 (MBF complex corepressor Yox1)
- zas1 (transcription regulator Zas1)
- zip1 (DNA-binding transcription factor Zip1)

Identifier: GO:0043565
Synonyms: sequence specific DNA binding
Parent terms: is a DNA binding
Child terms with annotated genes: telomeric repeat DNA binding (17); sequence-specific single stranded DNA binding (7); sequence-specific double-stranded DNA binding (145)
